GO term: radial spoke head 3
Species: Gallus gallus
Database: Gene Ontology annotations
Description: The portion of the radial spoke 3 that is orthogonal to the elongated stalk and which projects towards the central pair of microtubules within the ciliary axoneme.
Identifier: GO:0120338
Synonyms: radial spokehead 3
Parent terms: is a radial spoke head; part of radial spoke 3
Aspect: cellular component
Evidence codes: IEA electronic annotation

Genes annotated directly (1):
- RSPH1 (radial spoke head 1 homolog): part of, IEA
